# Epithelial Hyperplasia

Organism: Homo sapiens
Source: Harmonizome dataset DisGeNET Gene-Disease Associations
Set type: disease
Association: gene-disease associations curated from genetic association studies
Measurement: genetic association by data aggregation from genome-wide association and other genetic association studies

Genes (62):
AHSA1, AIMP2, BRCA1, CCL11, CD44, CRK, CTNNB1, CYP2E1, DCTN6, EAF2, EMP1, EPHB2, ERBB2, ERRFI1, EZH2, FANCD2, FGF7, FOXM1, GPER1, GRAP2, HAND2, HILPDA, IFI27, IL10, IL11,
IL13, IL17A, IL5, KLF4, KRAS, KRT14, MAPK1, MAPK14, MAPK8, MLKL, MMP10, NRP1, PIP, POLDIP2, PSMD9, RAG2, RASSF1, REN, RIPK3, RNF19A, RPL36A, SCGB1A1, SPP1, SUZ12, TACSTD2,
TBPL1, TFF2, TICAM2, TMED7, TMED7-TICAM2, TNFRSF1B, TP53, TRAP1, TRPA1, TYRP1, UBE3A, ZNRD2

Link: https://www.disgenet.org/browser/0/1/0/C0014599
